Organism: Danio rerio
Source: Gene Ontology annotations
Aspect: molecular function
Evidence codes: IEA electronic annotation

Genes annotated directly (2):
- tent4a (terminal nucleotidyltransferase 4A): enables, IEA
- tent4b (terminal nucleotidyltransferase 4B): enables, IEA

Further genes annotated to more specific terms (6):
- fpgt
- gdpgp1 (GDP-D-glucose phosphorylase 1)
- gmppb (GDP-mannose pyrophosphorylase B)
- rngtt
- thg1l
- tslig1 (tRNA splicing ligase complex subunit 1)

GO term: guanylyltransferase activity
Catalysis of the transfer of a guanylyl group to an acceptor.
Identifier: GO:0070568
Parent terms: is a nucleotidyltransferase activity
Child terms with annotated genes: mannose-1-phosphate guanylyltransferase (GTP) activity (1); RNA guanylyltransferase activity (2); protein guanylyltransferase activity (1); fucose-1-phosphate guanylyltransferase activity (1); GDP-D-glucose phosphorylase activity (1)
